Organism: Canis lupus familiaris
Source: Gene Ontology annotations
Aspect: molecular function
Evidence codes: IBA biological aspect of ancestor; IEA electronic annotation

Genes annotated directly (2):
- UGGT1: enables, IEA; IBA
- UGGT2: enables, IEA; IBA

GO term: UDP-glucose:glycoprotein glucosyltransferase activity
Catalysis of the addition of UDP-glucose on to asparagine-linked (N-linked) oligosaccharides of the form Man7-9GlcNAc2 on incorrectly folded glycoproteins.
Identifier: GO:0003980
Synonyms: UGGT activity
Parent terms: is a UDP-glucosyltransferase activity
